Organism: Danio rerio
Source: Alliance of Genome Resources curated wild-type expression
Aspect: zebrafish anatomy

Genes expressed here (1):
- bnc2 (basonuclin zinc finger protein 2): (Larval:Days 14-20, RNA in situ) PMID:19956727

Structure: hypodermal cell
Identifier: ZFA:0009196
Synonyms: hypodermal cells
Parent terms: is a squamous epithelial cell
